# Decreased Circulating Serum Albumin Level (MP:0005419)

Organism: Mus musculus
Source: Enrichr library KOMP2 Mouse Phenotypes 2022
Set type: genes associated with a phenotype
Resource: https://www.mousephenotype.org/

Genes (185):
Tmem161b, Abcg8, Tent5a, Cyb5d1, Ulk3, Trim8, Nfkbil1, Atn1, Prss53, Dtx3l, Rcc2, Sptbn1, Elk4, Nfya, Rrbp1, Mab21l4, Wbp1l, Nfkb1, Acbd5, Lrrc8c, Comt, Kdm4b, Kcne2, Iqce, Abca6,
Adnp2, Gse1, Glrb, Cyp7a1, Ing4, Nalcn, Tram2, Paip1, Hgsnat, Sun1, Arhgef4, Apip, Erap1, Tm7sf2, Necab2, Rnf180, Rnf10, Atg4b, Stx16, Rint1, Chd9, Il2ra, Zbtb43, Miga2, Dnajc14,
Cyb561, Slc38a10, Parvb, Pes1, Etv6, Kcng2, Anapc13, Sema3f, Hddc2, Ubp1, Cracdl, Gdap2, Egfr, Gnb2, Nr1h4, Ctsa, Slc29a3, Syt4, Dbnl, Col4a5, Klf7, Ap4e1, Hdgfl1, Il22ra1, Tspan18,
Cst6, Dusp26, Zfand6, Selenbp1, Sdc4, Usp54, Mysm1, Rnf148, Adgrb1, Ap4m1, Slc1a4, Cxcr2, Wdsub1, Mims2, Pdcd7, Apoe, Tbx20, Ube3c, Boc, Ehmt1, Cfap44, Nrxn1, Chaf1b, Hsd17b1, Tgm6,
Pear1, Eps8l2, Zfp42, Fndc3a, H2ab3, Tmc6, Gabarapl2, Spns2, Il1a, Tnip1, Cdc42, Ccl3, Stard7, Col4a2, Gpr22, Armc2, Kdm2b, Elof1, Gnao1, Dbn1, Ndufs3, Hrnr, Nutm1, Atp8b2, Arhgap30,
Usp32, Med28, Clock, Sez6l, Mmp11, Ell2, Ncoa2, Cnot12, Myl12b, Fbf1, Fcho2, Arhgap23, Cnpy1, Ctdspl, Gpcpd1, Pgam5, Taf6, Aff3, Myzap, Tbc1d2b, Akap9, Cxcl14, Cgrrf1, Dact3, Gje1,
Slc39a5, Klf12, Arl5c, Tead3, Vkorc1l1, Tex261, Gda, Gfpt2, Arpc1b, Mthfd1, Micu2, Clk1, Rab36, Lypd6b, Rreb1, Slc25a30, Fabp2, Sbk2, Panx1, Tff1, Epg5, Man2b2, Aak1, Nagk, Commd9,
Rhpn1, Galr2, Pex3, Tyw1, Lamp5, Ap2a2, Capn5, Snx8, Prkaa2, Magel2
